microRNA: mmu-miR-194-1-3p
Species: Mus musculus
Database: DIANA-TarBase v9

Targets supported by HITS-CLIP (3):
Skp2, Myh9, Hgs
